Organism: Homo sapiens
Source: miEAA, miRPathDB GO Molecular function mature

microRNAs (1):
hsa-miR-22-3p

microRNA set: chemokine binding
